Organism: Caenorhabditis elegans
Source: Gene Ontology annotations
Aspect: molecular function
Evidence codes: IEA electronic annotation

Genes annotated directly (1):
- dpf-5 (acylaminoacyl-peptidase): enables, IEA

Further genes annotated to more specific terms (7):
- C53D5.5 (Gamma-glutamyltranspeptidase 1)
- H14N18.4 (Gamma-glutamyltranspeptidase 1)
- M04C9.3 (Pyroglutamyl-peptidase 1)
- T03D8.6 (Gamma-glutamyltransferase;Gamma-glutamyltranspeptidase 1)
- T19H12.6 (Gamma-glutamyltranspeptidase 1)
- Y7A9A.1 (Gamma-glutamyltranspeptidase 1)
- Y97E10AR.2 (Gamma-glutamyltransferase)

GO term: omega peptidase activity
Catalysis of the cleavage of non-standard peptide bonds releasing substituted amino acids such as pyroglutamate or cleave isopeptide bonds, such as many deubiquitinating enzymes.
Identifier: GO:0008242
Parent terms: is a peptidase activity
Child terms with annotated genes: pyroglutamyl-peptidase activity (1); glutathione gamma-glutamate hydrolase (6)
